malonyl-CoA synthetase activity
Xenopus laevis, Gene Ontology annotations

Catalysis of the reaction: malonate + ATP + coenzyme A = malonyl-CoA + AMP + diphosphate.

Identifier: GO:0090409
Parent terms: is a CoA-ligase activity
Aspect: molecular function
Evidence codes: IEA electronic annotation

Genes annotated directly (1):
- acsf3.S (acyl-CoA synthetase family member 3 S homeolog): enables, IEA
